pseudopodium
Mus musculus, Gene Ontology annotations

A temporary protrusion or retractile process of a cell, associated with flowing movements of the protoplasm, and serving for locomotion and feeding.

Identifier: GO:0031143
Synonyms: pseudopod; pseudopodial protrusion
Parent terms: is a plasma membrane bounded cell projection
Child terms with annotated genes: pseudopodium membrane (1)
Aspect: cellular component
Evidence codes: IDA direct assay; IEA electronic annotation; ISO sequence orthology; ISS sequence or structural similarity

Genes annotated directly (15):
- Arrb1 (arrestin, beta 1): located in, IDA PMID:12821670; IEA
- Capn2 (calpain 2): located in, IEA; ISO
- Msn (moesin): located in, IEA; ISO
- Ldb3 (LIM domain binding 3): located in, IEA
- Mapk3 (mitogen-activated protein kinase 3): located in, IDA PMID:12821670; IEA
- Vamp7 (vesicle-associated membrane protein 7): located in, IDA PMID:22589474; ISO
- Mapk1 (mitogen-activated protein kinase 1): located in, IDA PMID:12821670; IEA
- Klhl41 (kelch-like 41): located in, IEA; ISO
- F2rl1 (F2R like trypsin receptor 1): located in, IDA PMID:12821670
- Pla2g6 (phospholipase A2, group VI): located in, IEA
- Actn4 (actinin alpha 4): located in, IDA PMID:15633123
- Cnp (2',3'-cyclic nucleotide 3' phosphodiesterase): located in, ISO
- Myoz1 (myozenin 1): located in, IEA
- Rab25 (RAB25, member RAS oncogene family): located in, ISS; IEA; ISO
- Raf1 (Raf1 proto-oncogene, serine/threonine kinase): located in, IDA PMID:12821670
